Organism: Mus musculus
Source: TransmiR v3, ChIP-seq

Level 1: binding at a predicted promoter (62):
- mmu-mir-101c
- mmu-mir-1191a
- mmu-mir-12184
- mmu-mir-12185
- mmu-mir-12191
- mmu-mir-12195
- mmu-mir-1945
- mmu-mir-1948
- mmu-mir-1970c
- mmu-mir-22
- mmu-mir-26a-2
- mmu-mir-3057
- mmu-mir-3073b
- mmu-mir-3083b
- mmu-mir-3084-2
- mmu-mir-33
- mmu-mir-3473c
- mmu-mir-350
- mmu-mir-378a
- mmu-mir-3968
- mmu-mir-466i
- mmu-mir-483
- mmu-mir-5113
- mmu-mir-5124a
- mmu-mir-5128
- mmu-mir-5131
- mmu-mir-546
- mmu-mir-5627
- mmu-mir-5710
- mmu-mir-6345
- mmu-mir-6353
- mmu-mir-6397
- mmu-mir-6902
- mmu-mir-6911
- mmu-mir-6918
- mmu-mir-6930
- mmu-mir-6937
- mmu-mir-6948
- mmu-mir-6954
- mmu-mir-6956
- mmu-mir-6977
- mmu-mir-6994
- mmu-mir-7001
- mmu-mir-7011
- mmu-mir-702
- mmu-mir-7021
- mmu-mir-7027
- mmu-mir-7054
- mmu-mir-7060
- mmu-mir-707
- mmu-mir-7072
- mmu-mir-7073
- mmu-mir-7087
- mmu-mir-7212
- mmu-mir-7231
- mmu-mir-7240
- mmu-mir-7650
- mmu-mir-7655
- mmu-mir-7669
- mmu-mir-7671
- mmu-mir-7684
- mmu-mir-8120

Level 2: binding at a promoter supported by high-throughput data (36):
- mmu-mir-1192
- mmu-mir-3473d
- mmu-mir-7052
- mmu-mir-719
- mmu-mir-7024
- mmu-mir-8094
- mmu-mir-5098
- mmu-mir-7237
- mmu-mir-6908
- mmu-mir-7002
- mmu-mir-1958
- mmu-mir-6967-1
- mmu-mir-7048
- mmu-mir-7661
- mmu-mir-664
- mmu-mir-190a
- mmu-mir-7648
- mmu-mir-7236
- mmu-mir-6990
- mmu-mir-7064
- mmu-mir-6952
- mmu-mir-6967-2
- mmu-mir-6371
- mmu-mir-6916
- mmu-mir-6912
- mmu-mir-1938
- mmu-mir-207
- mmu-mir-3064
- mmu-mir-692-1
- mmu-mir-7682
- mmu-mir-6972
- mmu-mir-107
- mmu-mir-6978
- mmu-mir-6975
- mmu-mir-499
- mmu-mir-698

Transcription factor: Dbp (D site albumin promoter binding protein)
